L-methionine biosynthetic process
Sus scrofa, Gene Ontology annotations

The chemical reactions and pathways resulting in the formation of L-methionine, the L-enantiomer of (2S)-2-amino-4-(methylsulfanyl)butanoic acid.

Identifier: GO:0071265
Synonyms: L-methionine anabolism; L-methionine biosynthesis; L-methionine formation; L-methionine synthesis
Parent terms: is a sulfur amino acid biosynthetic process; is a L-methionine metabolic process; is a aspartate family amino acid biosynthetic process
Child terms with annotated genes: L-methionine salvage (3)
Aspect: biological process
Evidence codes: IBA biological aspect of ancestor; IEA electronic annotation

Genes annotated directly (3):
- MTR (5-methyltetrahydrofolate-homocysteine methyltransferase): involved in, IBA; IEA
- MTHFR (methylenetetrahydrofolate reductase): involved in, IBA
- MTRR (5-methyltetrahydrofolate-homocysteine methyltransferase reductase): involved in, IBA; IEA

Further genes annotated to more specific terms (2):
BHMT, NIT2
